Organism: Homo sapiens
Source: miEAA, NPInter mature

microRNAs (5):
- hsa-miR-185-3p
- hsa-miR-204-3p
- hsa-miR-4306
- hsa-miR-4644
- hsa-miR-7-2-3p

microRNA set: ST3GAL1
